Organism: Homo sapiens
Source: Enrichr library Rummagene transcription factors
Set type: gene sets mined from supplementary tables of open-access papers
Resource: https://rummagene.com/

Genes (128):
- ARID1A (AT-rich interaction domain 1A)
- CDK17 (cyclin dependent kinase 17)
- CTSA (cathepsin A)
- DESI2 (desumoylating isopeptidase 2)
- EFTUD2 (elongation factor Tu GTP binding domain containing 2)
- NKIRAS2 (NFKB inhibitor interacting Ras like 2)
- NMT2 (N-myristoyltransferase 2)
- NPC2 (NPC intracellular cholesterol transporter 2)
- NUP62 (nucleoporin 62)
- NUP88 (nucleoporin 88)
- OPN3 (opsin 3)
- OPTN (optineurin)
- P4HB (prolyl 4-hydroxylase subunit beta)
- PAFAH2 (platelet activating factor acetylhydrolase 2)
- PCM1 (pericentriolar material 1)
- PDE8A (phosphodiesterase 8A)
- PDIA6 (protein disulfide isomerase family A member 6)
- PDLIM2 (PDZ and LIM domain 2)
- PDXK (pyridoxal kinase)
- PIGC (phosphatidylinositol glycan anchor biosynthesis class C)
- PKN2 (protein kinase N2)
- PMAIP1 (phorbol-12-myristate-13-acetate-induced protein 1)
- POLR2E (RNA polymerase II, I and III subunit E)
- POLR2J (RNA polymerase II subunit J)
- POLR2J2 (RNA polymerase II subunit J2)
- POLR2J3 (RNA polymerase II subunit J3)
- PPM1G (protein phosphatase, Mg2+/Mn2+ dependent 1G)
- PPP1R14B (protein phosphatase 1 regulatory inhibitor subunit 14B)
- PPP4R2 (protein phosphatase 4 regulatory subunit 2)
- PPP4R3A (protein phosphatase 4 regulatory subunit 3A)
- PRC1 (protein regulator of cytokinesis 1)
- PREX1 (phosphatidylinositol-3,4,5-trisphosphate dependent Rac exchange factor 1)
- PRKX (protein kinase cAMP-dependent X-linked catalytic subunit)
- PRKY (protein kinase Y-linked (pseudogene))
- PRP4K (pre-mRNA processing factor kinase PRP4K)
- PRPS2 (phosphoribosyl pyrophosphate synthetase 2)
- PSAT1 (phosphoserine aminotransferase 1)
- PSIP1 (PC4 and SRSF1 interacting protein 1)
- PSMA7 (proteasome 20S subunit alpha 7)
- PTDSS1 (phosphatidylserine synthase 1)
- PTGS2 (prostaglandin-endoperoxide synthase 2)
- PTP4A2 (protein tyrosine phosphatase 4A2)
- PUS1 (pseudouridine synthase 1)
- QPCT (glutaminyl-peptide cyclotransferase)
- QRSL1 (glutaminyl-tRNA amidotransferase subunit QRSL1)
- RAB20 (RAB20, member RAS oncogene family)
- RAB24 (RAB24, member RAS oncogene family)
- RAP2B (RAP2B, member of RAS oncogene family)
- RASSF4 (Ras association domain family member 4)
- RBBP7 (RB binding protein 7, chromatin remodeling factor)
- RBM34 (RNA binding motif protein 34)
- RBM4 (RNA binding motif protein 4)
- RERE (arginine-glutamic acid dipeptide repeats)
- RFTN1 (raftlin, lipid raft linker 1)
- RFX2 (regulatory factor X2)
- RHOA (ras homolog family member A)
- RIGI (RNA sensor RIG-I)
- RIPK2 (receptor interacting serine/threonine kinase 2)
- RPA1 (replication protein A1)
- SCAF11 (SR-related CTD associated factor 11)
- SCAF8 (SR-related CTD associated factor 8)
- SCYL1 (SCY1 like pseudokinase 1)
- SEC61A1 (SEC61 translocon subunit alpha 1)
- SELENOS (selenoprotein S)
- SERBP1 (SERPINE1 mRNA binding protein 1)
- SERTAD2 (SERTA domain containing 2)
- SF3B2 (splicing factor 3b subunit 2)
- SGK1 (serum/glucocorticoid regulated kinase 1)
- SIGIRR (single Ig and TIR domain containing)
- SLC12A7 (solute carrier family 12 member 7)
- SLC16A3 (solute carrier family 16 member 3)
- SLC22A15 (solute carrier family 22 member 15)
- SLC26A8 (solute carrier family 26 member 8)
- SLC30A1 (solute carrier family 30 member 1)
- SLC43A2 (solute carrier family 43 member 2)
- SLC75A1 (solute carrier family 75 member 1)
- SLC7A6 (solute carrier family 7 member 6)
- SMARCA4 (SWI/SNF related BAF chromatin remodeling complex subunit ATPase 4)
- SND1 (staphylococcal nuclease and tudor domain containing 1)
- SNN (stannin)
- SNRNP70 (small nuclear ribonucleoprotein U1 subunit 70)
- SNRPB (small nuclear ribonucleoprotein polypeptides B and B1)
- SNRPD3 (small nuclear ribonucleoprotein D3 polypeptide)
- SNX1 (sorting nexin 1)
- SNX17 (sorting nexin 17)
- SNX9 (sorting nexin 9)
- SOCS3 (suppressor of cytokine signaling 3)
- SOS1 (SOS Ras/Rac guanine nucleotide exchange factor 1)
- SPG7 (SPG7 matrix AAA peptidase subunit, paraplegin)
- SPON2 (spondin 2)
- SPTBN1 (spectrin beta, non-erythrocytic 1)
- SPTLC2 (serine palmitoyltransferase long chain base subunit 2)
- SRP68 (signal recognition particle 68)
- SRPRA (SRP receptor subunit alpha)
- SRSF4 (serine and arginine rich splicing factor 4)
- SRSF9 (serine and arginine rich splicing factor 9)
- ST6GAL1 (ST6 beta-galactoside alpha-2,6-sialyltransferase 1)
- STAT1 (signal transducer and activator of transcription 1)
- STAT2 (signal transducer and activator of transcription 2)
- STK10 (serine/threonine kinase 10)
- STK24 (serine/threonine kinase 24)
- STK38 (serine/threonine kinase 38)
- STX11 (syntaxin 11)
- SURF1 (SURF1 cytochrome c oxidase assembly factor)
- SURF4 (surfeit 4)
- TAF3 (TATA-box binding protein associated factor 3)
- TAP2 (transporter 2, ATP binding cassette subfamily B member)
- TCL1A (TCL1 family AKT coactivator A)
- TENT4A (terminal nucleotidyltransferase 4A)
- TGFA (transforming growth factor alpha)
- TGFBI (transforming growth factor beta induced)
- TIA1 (TIA1 cytotoxic granule associated RNA binding protein)
- TIAM1 (TIAM Rac1 associated GEF 1)
- TLE3 (TLE family member 3, transcriptional corepressor)
- TMED2 (transmembrane p24 trafficking protein 2)
- TMPO (thymopoietin)
- TOP1 (DNA topoisomerase I)
- TPR (translocated promoter region, nuclear basket protein)
- TRAPPC10 (trafficking protein particle complex subunit 10)
- TRIM8 (tripartite motif containing 8)
- TSPAN3 (tetraspanin 3)
- TST (thiosulfate sulfurtransferase)
- TTYH3 (tweety family member 3)
- UBE2D2 (ubiquitin conjugating enzyme E2 D2)
- UBE2J1 (ubiquitin conjugating enzyme E2 J1)
- UBN1 (ubinuclein 1)
- UHRF1 (ubiquitin like with PHD and ring finger domains 1)
- WNK1 (WNK lysine deficient protein kinase 1)

Gene list: PMC6412103-mmc1.docx-5-M00695 ETF P 8 350E-5 N 428 31 5 2 TEAD2
Study: PMC6412103
